absent bone trabeculae
Mus musculus, Mouse Genome Informatics, Mammalian Phenotype annotations of single-gene genotypes

absence of intersecting plates and spicules in cancellous bone which form a meshwork of intercommunicating spaces filled with blood vessels and marrow; in mature bone, the trabeculae are aligned in parallel with the lines of major compressive or tensile force

Identifier: MP:0010870
Parent terms: is a abnormal bone trabecula morphology

Genes whose perturbation gives this phenotype (5):
- Mia3 (MIA SH3 domain ER export factor 3): Mia3<tm1Lex>/Mia3<tm1Lex> PMID:21606205
- Tnfrsf11b (tumor necrosis factor receptor superfamily, member 11b (osteoprotegerin)): Tnfrsf11b<tm1Wss>/Tnfrsf11b<tm1Wss> PMID:9573043
- Tent5a (terminal nucleotidyltransferase 5A): Tent5a<m1Mhda>/Tent5a<m1Mhda> PMID:26803617
- Kl (klotho): Kl<m1Anu>/Kl<m1Anu>
- Fam20c (FAM20C, golgi associated secretory pathway kinase): Fam20c<tm1Lex>/Fam20c<tm1Lex> PMID:22732358
